Organism: Saccharomyces cerevisiae
Source: YeastEnrichr library PPI Hubs BioGRID 2018
Set type: interaction partners of the named gene

Genes (80):
- CCR4 (CCR4-NOT core exoribonuclease subunit CCR4)
- UBI4 (ubiquitin)
- NAM7 (ATP-dependent RNA helicase NAM7)
- GRR1 (SCF ubiquitin ligase complex subunit GRR1)
- ADR1 (DNA-binding transcription factor ADR1)
- KLHL3
- SSB2 (Hsp70 family ATPase SSB2)
- UBC4 (E2 ubiquitin-conjugating protein UBC4)
- ACO2 (aconitate hydratase ACO2)
- SPOP
- GCN1 (Gcn1p)
- APC2 (anaphase promoting complex subunit 2)
- PMA2 (H(+)-exporting P2-type ATPase PMA2)
- GAL3 (transcriptional regulator GAL3)
- RCY1 (Rcy1p)
- YBP2 (Ybp2p)
- YIL001W (uncharacterized protein)
- CRM1 (exportin CRM1)
- CMR1 (Cmr1p)
- CUL3 (cullin CUL3)
- MDM30 (SCF ubiquitin ligase complex subunit MDM30)
- DCN1 (NEDD8 ligase DCN1)
- IDH1 (isocitrate dehydrogenase (NAD(+)) IDH1)
- GUF1 (GTPase GUF1)
- MET30 (ubiquitin-binding SDF ubiquitin ligase complex subunit MET30)
- CDC39 (CCR4-NOT core subunit CDC39)
- DIA2 (DNA-binding SCF ubiquitin ligase subunit DIA2)
- DUR1
- CDC4 (SCF ubiquitin ligase complex subunit CDC4)
- DHH1 (DExD/H-box ATP-dependent RNA helicase DHH1)
- UFO1 (SCF ubiquitin ligase complex subunit UFO1)
- MCM4 (MCM DNA helicase complex subunit MCM4)
- BBC1 (Bbc1p)
- YGP1 (Ygp1p)
- YAR009C (truncated gag-pol fusion protein)
- SAF1 (SCF ubiquitin ligase complex subunit SAF1)
- RTT101 (cullin RTT101)
- HRT3 (SCF ubiquitin ligase complex subunit HRT3)
- REA1 (AAA family ATPase midasin)
- PFK1 (6-phosphofructokinase subunit alpha)
- SEC27 (coatomer subunit beta')
- ECM29 (Ecm29p)
- VPS13 (membrane morphogenesis protein VPS13)
- TPS1 (alpha,alpha-trehalose-phosphate synthase (UDP-forming) TPS1)
- YLR035C-A (gag-pol fusion protein)
- LAG2 (Lag2p)
- CDC53 (cullin CDC53)
- ECM33 (Ecm33p)
- KLHL2
- UCC1 (Ucc1p)
- CDC34 (SCF E2 ubiquitin-protein ligase catalytic subunit CDC34)
- SRO9 (Sro9p)
- MYO2 (myosin 2)
- HYP2 (translation elongation factor eIF-5A)
- SKP1 (SCF ubiquitin ligase subunit SKP1)
- SKP2 (putative SCF ubiquitin ligase complex subunit SKP2)
- CTF13 (Ctf13p)
- CRT10 (Crt10p)
- YAK1 (serine/threonine protein kinase YAK1)
- YDR131C (uncharacterized protein)
- PFU1 (Pfu1p)
- SLD5 (DNA replication protein SLD5)
- RIX7 (putative AAA family ATPase RIX7)
- FAA4 (long-chain fatty acid-CoA ligase FAA4)
- TFB3 (TFIIH/NER complex subunit TFB3)
- CUL4B
- RPA190 (DNA-directed RNA polymerase I core subunit RPA190)
- DAS1 (SCF ubiquitin ligase complex subunit DAS1)
- RPN1 (proteasome regulatory particle base subunit RPN1)
- MKT1 (Mkt1p)
- GIS2 (mRNA-binding translational activator GIS2)
- UBX5 (DNA protein crosslink repair co-factor UBX5)
- UBC5 (E2 ubiquitin-conjugating protein UBC5)
- SBP1 (Sbp1p)
- HSH49 (U2 snRNP complex subunit HSH49)
- RPN8 (proteasome regulatory particle lid subunit RPN8)
- MMS22 (Mms22p)
- UBC12 (NEDD8-conjugating protein UBC12)
- NAB2 (mRNA-binding protein NAB2)
- MMS1 (Mms1p)

Gene list: HRT1
